Organism: Drosophila melanogaster
Source: Gene Ontology annotations
Aspect: molecular function
Evidence codes: IDA direct assay

Genes annotated directly (3):
- trk (trunk): enables, IDA PMID:28087630
- tsl (torso-like): enables, IDA PMID:28087630
- vap (vacuolar peduncle): enables, IDA (part of negative regulation of torso signaling pathway; has input tor) PMID:9885560

GO term: torso binding
Binding to a torso (tor) protein, a receptor tyrosine kinase.
Identifier: GO:0005122
Synonyms: tor binding
Parent terms: is a signaling receptor binding
